Organism: Homo sapiens
Source: CellMarker 2.0
Tissue: Corpus luteum
Condition: normal

Marker genes (1):
- CD34 (CD34 molecule): experiment (PMID 10084966)

Cell type: Endothelial cell, Corpus luteum
Cell Ontology: CL:0000115
Papers: A quantitative study of changes in the human corpus luteum microvasculature during the menstrual cycle. Biology of reproduction 1999 (PMID 10084966)
